Disease: Fanconi anemia complementation group I
Species: Xenopus laevis
Database: Alliance of Genome Resources disease annotations
Description: A Fanconi anemia that has material basis in homozygous or compound heterozygous mutation in the FANCI gene on chromosome 15q26.
Identifier: DOID:0111091
Synonyms: FANCI; FANCI-related disorder
Parent terms: is a autosomal recessive disease; is a Fanconi anemia
Evidence codes: IEA electronic annotation

Associated genes (1):
- fanci.L (FA complementation group I L homeolog): implicated via orthology, IEA based on FANCI (Hsa)
